Organism: Homo sapiens
Source: Enrichr library Rummagene transcription factors
Set type: gene sets mined from supplementary tables of open-access papers
Resource: https://rummagene.com/

Genes (56):
ZNF521, ZNF708, ZNF516, ZNF836, ZNF841, ZNF445, ZNF607, ZNF679, ZNF726, ZNF512B, ZNF449, ZNF496, ZNF507, ZNF486, ZNF512, ZNF716, ZNF503, ZNF880, ZNF569, ZNF558, ZNF267, ZNF562, ZNF536, ZNF524, ZNF732,
ZNF513, ZNF735, ZNF561, ZNF45, ZNF595, ZNF557, ZNF490, ZNF121, ZNF444, ZNF541, ZNF532, ZNF526, ZNF117, ZNF454, ZNF551, ZNF90, ZNF483, ZNF518A, ZNF728, ZNF48, ZNF446, ZNF266, ZNF506, ZNF488, ZNF462,
ZNF722, ZNF451, ZNF511, ZSCAN25, ZNF467, ZNF718

Gene set: PMC3921136-CIN-13-2014-021-s001.pdf-227-ZNF443 ZNF443
Study: PMC3921136
